microRNA set: D-alanine catabolic process (GO:0055130)
Species: Homo sapiens
Database: miEAA, GO Annotations indirect mature

microRNAs (21):
hsa-miR-1587 hsa-miR-3147 hsa-miR-3620-5p hsa-miR-3925-3p hsa-miR-4269 hsa-miR-4492 hsa-miR-4498 hsa-miR-4645-5p hsa-miR-4656 hsa-miR-4673 hsa-miR-4674 hsa-miR-4675 hsa-miR-4741 hsa-miR-5001-5p hsa-miR-5088-3p hsa-miR-515-5p hsa-miR-519e-5p hsa-miR-6715b-5p hsa-miR-6829-5p hsa-miR-762 hsa-miR-766-3p
